Organism: Homo sapiens
Source: Enrichr library Cancer Cell Line Encyclopedia
Set type: genes highly expressed in a cancer cell line relative to other lines
Resource: https://portals.broadinstitute.org/ccle/home

Genes (90):
PDK2, RBP7, ODAD3, PON3, BCL2L13, ZDHHC19, HPCAL4, BHMT2, SYTL3, CYP11A1, M1AP, CD14, ZNF280A, KRT6C, C1QTNF2, SLC25A1, SPOCK2, H3C3, TAFA4, GFRA3, UCP1, SLC25A17, LINC00473, ETNPPL, COL25A1,
UFD1, ALPP, RC3H2, SPINK6, FBXO42, CCKBR, SULT1A2, SPINK13, NXT2, GPRIN2, GATA5, PDPN, DIRAS3, SPON1, LY6S-AS1, LPL, PEX26, NTF3, TOP3B, KLK7, KCNK15, MT1M, CYP2E1, MFAP5, ART5,
GLRA1, SPACA6, MSANTD1, ECRG4, WIPF3, KLK5, ECEL1, MFF, DEFB126, RASD1, TYMP, ATP6V1E1, GSC, HPN, HOXD3, RYR1, CD3G, NPB, SLC27A6, RARRES2, DRC12, DNAH2, PRDM7, ESS2, SLC2A11,
MT4, MT1G, MKX, GALR2, TCEAL2, GPR27, STEAP4, FBXO27, ELOVL3, SLC51A, PSMC3, UGT3A1, DMBT1, MFSD6L, PON1

Gene list: CAOV3 OVARY
